# Senior-Loken syndrome

Organism: Xenopus tropicalis
Source: Alliance of Genome Resources disease annotations
Evidence codes: IEA electronic annotation

A syndrome characterized by progressive wasting of the filtering unit of the kidney (nephronophthisis), with or without medullary cystic renal disease, and progressive eye disease.

Associated genes (2):
- tmem218 (transmembrane protein 218): implicated via orthology, IEA based on Tmem218 (Mmu)
- wdr19 (WD repeat domain 19): implicated via orthology, IEA based on WDR19 (Hsa)

Further genes annotated to more specific terms (7):
cep290, nphp4.2, iqcb1, sdccag8, nphp1, nphp4, itf54

Identifier: DOID:0050576
Synonyms: juvenile nephronophthisis with Leber amaurosis; renal dysplasia and retinal aplasia; renal dysplasia retinal aplasia; renal-retinal syndrome; Senior-Løken syndrome
Parent terms: is a autosomal recessive disease; is a Leber congenital amaurosis; is a syndrome; is a cystic kidney disease; is a Hereditary Optic Atrophies
Child terms with annotated genes: Senior-Loken syndrome 1 (1); Senior-Loken syndrome 4 (2); Senior-Loken syndrome 5 (1); Senior-Loken syndrome 6 (1); Senior-Loken syndrome 7 (1); Senior-Loken syndrome 8 (1); Senior-Loken syndrome 9 (1)
